Set: Blood-nk cell
Species: Homo sapiens
Database: Harmonizome dataset Tabula Sapiens Gene-Cell Associations
Description: nk cell from blood associated with CL_0000623 (Tabula Sapiens)
Set type: cell type
Association: gene-cell type associations by differential expression of gene across cell types
Measurement: gene expression by RNA-seq

Genes (100):
FGFBP2, GNLY, NKG7, KLRF1, SH2D1B, GZMB, PTGDR, CTSW, KLRD1, MLC1, NMUR1, SAMD3, GZMA, GZMH, NCR1, MATK, FCRL6, YPEL1, LIM2, CST7, S1PR5, CD247, PDZD4, GOLGA8Q, TMIGD2,
IL2RB, TBX21, KIR2DL4, GZMM, DRAXIN, PYHIN1, SLFN12L, TKTL1, APOBEC3G, TTC16, KLRC1, GOLGA8O, NCR3, CCL5, HCST, NME8, LAIR2, KIR2DL1, CEP78, CD7, MCTP2, PRR5L, CD244, BIN2, GOLGA8M,
KLRG1, PTPN4, TXK, ARK2C, CD226, GBP5, KLRC2, ITGAL, ASCL2, MYBL1, ADAM8, HSH2D, TRAF3IP3, COLQ, ZAP70, APBA2, HENMT1, ADGRG5, CX3CR1, PATL2, NLRC3, ABHD17A, KLRC3, SBK1, TSPAN32,
RUNX3, OSBPL5, GSAP, IL2RG, GRIK4, RASSF1, GPR141, CHST2, RASAL3, RAB37, ADGRG1, BTN3A1, HLA-F, OR2A25, SELPLG, CARNS1, SLFN13, RNF166, S100B, LYAR, TNFRSF18, IFNL1, ARL4C, BTN3A2, SKAP1
